Set: Raynaud Disease
Species: Homo sapiens
Database: Enrichr library DisGeNET
Set type: genes associated with a disease
Resource: https://www.disgenet.org

Genes (11):
- TREX1 (three prime repair exonuclease 1)
- COL4A1 (collagen type IV alpha 1 chain)
- IL1B (interleukin 1 beta)
- RNF125 (ring finger protein 125)
- ADA2 (adenosine deaminase 2)
- IL1A (interleukin 1 alpha)
- GSTM1 (glutathione S-transferase mu 1)
- IFNA2 (interferon alpha 2)
- GSTT1 (glutathione S-transferase theta 1)
- AGXT (alanine--glyoxylate aminotransferase)
- LBR (lamin B receptor)
